DMRTA1 (Homo sapiens): relations recorded in curated interaction databases

DMRTA1 interacts with HSP90AA1 (BioGRID) [PMID 22939624]; HSP90AB1 (IntAct) [PMID 22939624]; KIF1B (IntAct) [PMID 32814053]; ORC5 (BioGRID) [PMID 21988832]; RNF11 (IntAct) [PMID 32814053]; STAT5B (BioGRID) [PMID 21988832]; WFS1 (IntAct) [PMID 32814053].